lacrimoauriculodentodigital syndrome 3
Drosophila melanogaster, Alliance of Genome Resources disease annotations

A LADD syndrome that is characterized by aplasia, atresia or hypoplasia of the lacrimal and salivary systems, cup-shaped ears, hearing loss, and dental and digital anomalies and that has material basis in heterozygous mutation in the FGF10 gene on chromosome 5p12.

Identifier: DOID:0081372
Synonyms: Lacrimo-auriculo-dento-digital syndrome 3; LADD3; LADD Syndrome 3
Parent terms: is a autosomal dominant disease; is a LADD syndrome
Evidence codes: IEA electronic annotation

Associated genes (1):
- bnl (branchless): implicated via orthology, IEA based on FGF10 (Hsa)
